Organism: Mus musculus
Source: Mouse Genome Informatics, Mammalian Phenotype annotations of single-gene genotypes

Genes whose perturbation gives this phenotype (3):
- Gsdma3 (gasdermin A3): Gsdma3<Rim3>/Gsdma3<Rim3> PMID:9434940; Gsdma3<Rim3>/Gsdma3<+> PMID:9434940
- Tgfa (transforming growth factor alpha): Tgfa<wa1>/Tgfa<wa1> PMID:13358719
- Lum (lumican): Lum<tm1Chak>/Lum<tm1Chak> PMID:12556382

Phenotype: abnormal cornea stroma development
anomalous differentiation of the lamellated connective tissue layer of the cornea
Identifier: MP:0003095
Synonyms: abnormal corneal stroma development
Parent terms: is a abnormal eye development; is a abnormal cornea stroma morphology
